GO term: urea transmembrane transport
Species: Canis lupus familiaris
Database: Gene Ontology annotations
Description: The process in which urea, the water-soluble compound H2N-CO-NH2, is transported from one side of a membrane to the other by means of some agent such as a transporter or pore.
Identifier: GO:0071918
Synonyms: urea membrane transport
Parent terms: is a urea transport; is a transmembrane transport
Aspect: biological process
Evidence codes: IBA biological aspect of ancestor; IEA electronic annotation

Genes annotated directly (2):
- LOC119872581 (urea transporter 2): involved in, IEA; IBA
- SLC14A1 (solute carrier family 14 member 1): involved in, IEA; IBA

Genes annotated directly: involved in, IEA (5):
- AQP10 (aquaporin 10)
- AQP3 (aquaporin 3)
- AQP7 (aquaporin 7)
- AQP9 (aquaporin 9)
- SLC14A2 (solute carrier family 14 member 2)
